Organism: Homo sapiens
Source: ChIP-Atlas target genes
Method: ChIP-seq peaks within 5 kb of the transcription start site, averaged over public experiments; at most 1,000 genes are listed

Genes ranked by mean peak score (1000):
NPAS4, XKR7, MTRNR2L2, MSH3, DHFR, IQSEC3, MTRNR2L1, LIN28A, INSM2, KCNH7, NKX1-1, FAM24A, MTRNR2L8, FRG2C, GLRA1, HTR5A, L1CAM, CELSR3, SCRT1, DUX4, RAB37, RTBDN, SNAP25, CPLX2, SMIM17,
DLGAP3, MAPK8IP2, EPHA10, PDE4A, ENOSF1, SST, BARHL1, FRG2, CYB5R4, LHFPL5, NTSR2, AP2B1, KCNK12, MVK, CHGB, RANBP2, RANBP3, OGDHL, MMP24, HIRIP3, PTPRN, LEMD2, KCNH6, GDAP1L1, HPCA,
PDE1C, ANK1, MYT1, SIGLEC10, SCRT2, STMN3, RTEL1, UNC80, MORF4L1, OXSR1, NBEAL1, KDM3A, HES4, GRM4, TMEM91, B9D2, DLL3, HES3, OPRD1, DHX36, RALGAPA1, CHRNB2, SSU72, VGF, HOMER1,
ATCAY, RNF166, CTU2, NUP153, VWC2L, CABP7, STAT3, CDK5R2, NEUROD1, UBA52, SLC12A5, SRRM3, CHGA, VPS37B, TBL3, CNOT3, CSTF1, AURKA, CCDC86, USP36, METTL25B, ISG20L2, BRAF, SEZ6, JARID2,
SLC24A4, CWC25, SUSD5, ATP9B, NPPB, CCDC92B, GJA10, CTNNA2, SCGN, ARHGAP45, TM9SF4, HINT3, CDIP1, OPRM1, RASL10A, ZBTB21, RRM1, DNAJC6, TPBGL, SLC7A6OS, PRMT7, MARCHF4, HHATL, CRH, USP30,
SVOP, GJD3, PTBP1, STX4, RFC1, NOC4L, DDX51, KLF11, KCNMA1, EVI5, RESP18, CYP26A1, WDR74, TOR1A, XPO6, AP5S1, HRK, ATP6V1B2, PTPRS, CLK1, TMEM181, SLC39A3, RTN4RL1, PIK3R3, PEF1,
RTN2, PPM1N, KCNB2, CAMLG, ESYT2, SPSB4, STX16, GALNT11, C1orf174, CCDC174, ILRUN, KCNH4, MFF, NPW, CHRM4, NDUFAF5, ESF1, HEXD, PRORP, PPP2R3C, COQ7, RASSF5, MEIS1, BMP2, HS3ST2,
TACR1, TMEM130, EGR2, AIG1, ZMYND10, PIK3CD, TBC1D17, AKT1S1, GPR27, EIF4E3, MAD2L2, LEMD3, DRAXIN, MTURN, RLN3, IL27RA, CEMIP, ADARB1, IQGAP2, APTX, CRADD, GPR78, CXCL5, MRM3, GLOD4,
CSNK1G2, WHR1, DXO, TMEM210, LRRC26, PCDH8, TMEM259, JAKMIP1, GRM1, CNN2, SLC18A3, CHAT, HHIPL1, IL7, SMPD3, PEX3, ADAT2, FBXL16, TUBB, MDC1, CPNE9, CHST11, KAT7, HRH3, FAM110D,
ZC3H6, FAM43B, LRRC59, VTN, SARM1, ELL2, FGF14, DTD2, CERS6, PARP2, PALM2AKAP2, TEX15, ZNF853, MATCAP1, EXOC3L1, ZNF292, NPPC, HCN2, PIP5K1B, CDC5L, C20orf204, HDAC2, GRM2, ADK, NRSN1,
TMEM107, ZNF473, VRK3, SSNA1, ANAPC2, FFAR4, GRIK2, PTMA, AATF, WNT11, PAQR4, KREMEN2, MISP3, UBB, HBA2, SSR4, IDH3G, WDR33, TVP23B, MMADHC, DDX19A, PRSS56, CHRND, CFAP65, RBM28,
DHRS13, ATOH8, SPAG4, NPDC1, FOXQ1, CCNL1, SEC23B, SCD5, GTF3C3, NUDT18, FN3K, STK25, SPON1, DIABLO, ZDHHC22, ARK2C, RABGGTA, MMP15, RBKS, DUS1L, BABAM2, TRIP4, PRMT5, PPARGC1A, MRPL55,
BMERB1, POT1, ACSL6, TRIAP1, ZSWIM7, UNG, TTC19, SLC7A14, ALKBH2, BICDL1, ZNF268, STXBP6, KNL1, PRKCSH, KCNC3, ODAD3, GZF1, PRMT8, RANBP6, CCBE1, ATF1, SCG3, NEUROD2, HOOK2, ZNF548,
PRPF38A, PPIG, ORC1, INTS12, GSTCD, HCN4, GRIA2, COLGALT2, ABT1, UTP11, LRRFIP1, EIF4A3, SYNM, PLXND1, ARSI, ASCL2, TMEM242, RGPD2, RGPD1, FAM237B, DPY19L4, H2BC15, H2AC15, HOXA7, HOXA3,
RBM25, GALR3, ZZEF1, TVP23C, CYB5D2, NTSR1, PGRMC2, CDC16, ADGRG3, NPRL2, CYB561D2, S100A13, CHTOP, SRSF3, TACO1, SEZ6L2, IDH3B, ASPHD1, OPA3, ODC1, HEATR5A, CENPA, MTF2, COPS8, PAX4,
JOSD1, GTPBP1, ADRB3, S100A8, H4C4, SYN1, HECTD1, BFSP1, NOL7, CCDC107, CCNT1, SLC1A2, PTGDR, PMF1-BGLAP, PMF1, RBSN, CHADL, RELN, MT3, JOSD2, ASPDH, ANKHD1-EIF4EBP3, ANKHD1, DYSF, ABTB3,
DEGS2, RET, EMILIN2, AP3B2, SPR, SOX21, SNRPB, SLC27A2, RBM42, CDH23, THUMPD1, ZNF547, TRAPPC2B, SHLD1, CYP24A1, HBM, CNIH3, H4C12, NSFL1C, TSSK6, RORB, NMS, NDUFA13, HEMK2, GUK1,
PHF20, RAB11FIP4, GNAL, XKR4, BLOC1S5, TNFRSF21, SHISA3, WSCD2, NHLRC1, WASHC2C, SHISAL2B, RBM18, MRRF, TMEM101, RNF130, PMVK, LRRC37A3, MDP1, CHMP4A, BHLHE40, VSNL1, FAAH, PDZRN3, TRIM47, POLR2C,
PELP1, FAM227B, DTWD1, AP1G1, SMIM43, PAQR9, ZCCHC7, TM9SF1, SDF4, NDUFS7, B3GALT6, PTPN4, MAPT, RPA2, POU4F2, GPRIN1, TIAM1, PCNA, SRCAP, PGBD5, LOC730183, FLNA, EMD, SZRD1, MRPS31,
GCFC2, HBA1, WFDC3, VPS35L, ING4, DNTTIP1, C14orf93, PDE3A, IL15RA, EGR4, COX18, H3C12, H2BC17, H2AC17, CYCS, CLDN5, ZNG1B, LPAR3, ADGRL2, ADAMTS14, ACTA1, ZBTB16, LGALS13, PRDX1, RFX1,
TFCP2, ST8SIA3, TRIM7, TRIM44, THEM6, TP53BP1, CNNM3, ALDH1A3, EPHB1, RGS6, OGDH, MRPS35, SAYSD1, NCAN, ANAPC10, ABCE1, PAX6, FBLL1, APCDD1L, SYP, POLR1H, NES, NCOA5, B4GALT3, SRP68,
N4BP1, GALR2, DUS2, DDX28, TXNDC15, PPFIA3, ITGB3, C19orf73, MLLT1, ESCO1, SEMA3F, NR2C1, RASGRP1, PTPN5, PDE4C, CRHBP, ACTR5, ZNF891, ZNF10, ZBTB40, TOR1AIP2, TOR1AIP1, TEFM, MORN4, TRIM2,
HACD2, EBAG9, TOB1, SLC6A17, MACROH2A2, SLC25A10, RIMBP3, DRG2, SAR1B, BHLHE23, ASIC3, ACOT6, SOST, KPNA5, HECA, RBM20, NFATC1, UBAP2L, PRMT9, GHITM, CLVS1, LTAP1, LSM12, G6PC3, EFCC1,
ECH1, CFAP92, INSYN2A, ELOVL5, C2CD5, ARHGAP6, MED23, ARX, IMPDH2, HSP90AB1, FOXJ3, DHH, C4B_2, C4B, USP7, SMIM32, LOC110384692, C4A, YTHDC1, AKAIN1, INA, HR, ACOT12, ABTB2, DDX1,
BMP3, SLC25A21, BHLHA9, SYT12, SLC6A2, MARCHF11, KLF1, GPR6, DNASE2, ARMH4, ACTR3, PHF1, LRRN4, CFAP73, TMEM200A, SAMD3, GNAS, CTXN2, SLC37A4, CHST13, RASSF10, C9orf72, UBE2Q1, SPATA25, PCK2,
NRL, NEURL2, DYNC2I2, CTSA, USPL1, SAXO5, SUGT1, SNRPB2, HMGB1, FLOT2, CDK5RAP1, ATP6V0A1, SEPTIN7, MRPL3, MAST4, KAT6A, PALD1, E4F1, PRR14, PCSK5, P2RY1, NKAIN1, MOB4, DHX40, TMA16,
CHRDL2, TAS1R3, SYNDIG1L, KCTD15, GHR, WDR48, SCN11A, RNF139, PCBP3, ITPR3, ZNF593, TOMM6, TJAP1, SCYL3, KATNA1, C1orf232, PRDM6, PHF21B, DLD, STK38L, NOP9, DHRS1, RPF2, RIPPLY3, RIF1,
POU4F3, DLGAP2, AP3S2, SEC62, RPL5, COLEC12, ZNF23, SPRYD4, TMUB2, CUX2, COMMD1, CCT4, TBC1D13, PTH2, GFY, PSMD3, RIMBP3C, RIMBP3B, NRF1, MAPK8IP1, DDX41, MYDGF, DAB1, TPH2, SH3YL1,
PBLD, HNRNPH3, ACP1, TRIM71, POLR2J3, MICAL3, ESRRG, ROBO3, CASZ1, CAMK2B, SCAND1, YTHDC2, XRN2, GRIN3B, NGEF, LRIF1, HBQ1, AIP, ACOT4, ST7L, SLC47A1, N4BP3, MRPS18C, HELQ, EFHD1,
CAPZA1, PAK1, DHDDS, ZNF212, UNC13A, PTGES3, MYH11, IRF9, CDK11B, PDHB, HOMER2, NEK1, DRC8, TMEM179, FAM177A1, NDUFA12, MATK, TIGD1, GDF1, EIF4E2, CERS1, PDE7A, TRMO, CATSPERG, PRR3,
GNL1, GGTA1, PLEKHM3, MTNR1A, ADAMTS15, RHOT2, MRPL19, METTL3, ATXN1L, ADNP, THAP4, SPTB, SOX18, ATG4B, UBR4, TBC1D19, PINX1, ST6GAL1, EIF3E, DCP1A, BTG1, TOMM5, SEC31A, SEC14L1, KCNB1,
EIF2D, WARS2, SOCS3, PXT1, PSMD7, NSUN5, MBD4, LSG1, LAMTOR5, KCTD20, IFT122, GFRA1, POLDIP3, OLIG1, MXRA5, MIS18BP1, ATAD2B, UBE2L3, KANSL3, FER1L5, FBN1, ATIC, SMC3, ABCA3, RPS7,
NDUFAF1, ATP5F1E, WNT2, TRMT61B, RAD23A, MARCHF8, CPPED1, RPS27, RAB13, HMGA1, TBC1D32, STAG1, PNPT1, PET117, KAT14, ENO1, WNT7B, SCGB1D2, SLC25A27, RBM12, PSMF1, LTB4R, HTR1B, EIF2B5, CYP39A1,
CPNE1, CIDEB, ZNG1A, AMPH, ZNFX1, EPM2A, C8orf33, ATP10A, ALS2, RPH3A, NEUROG3, NAGK, NABP1, LONP1, GTF2H2C_2, CATSPERD, TTLL11, SNRPD1, DOC2B, PHF3, KIAA1549L, DSTYK, UNC5B, TOB2, SF3A3,
NUP214, KDM4C, PREPL, MMP28, CCDC124, CAMKMT, WDR7, TTI1, SLC25A48, RPRD1B, RCE1, DNAJC27, ARMC5, WDR36, TSEN54, STX18, RWDD1, GLB1L3, EDNRA, CCDC59, CASKIN2, ZNF747, VTA1, SMPD4, SEC24A,
PCSK9, PAXBP1, NR3C1, NMBR, MZT2B, ZNF274, SF3B6, RABL2B, RAB20, KIF15, KIAA1143, FAM228B, CIAO2B, CES2, ZBTB4, SLC35G6, POLR2A, MRPL20, IST1, H4C11, DIP2C, CXCL14, COL23A1, RYR3, PMS2,
PMPCA, MRPS23, ENTR1, CAPRIN2, AKAP9, AIMP2, GOSR1, DPH1, C2CD4B, ANKRD36C, SIRT4, PREX2, MRPL44, IGDCC3, CYSTM1, MTLN, MCMBP, HAUS5, CD24, ZNF2, CRNKL1, CFAP61, XKR5, RPS8, PGS1,
IFT38, C16orf90, SV2C, PRRT4, MOS, GTF2B, USP14, TINF2, SUMO1, SOS1, MRPL10, LRRC46, EPB41L4B, RSPO2, RRP1B, RIOX1, PPP4R3B, HSF2BP, PIGU, FOSL2, ZBTB7C, UTP3, SCFD1, PDE6D, ONECUT3,
GTF2H2, EBPL, COPS7B, BRCA1, ADH5, NOC3L, NAF1, IER5L, ADRA1D, RPTOR, RPL31, RAB11B, NDUFAB1, MRPL1, CMTM8, CALM2, SPNS2, SEMA6D, SCAMP5, RAB5IF, PAFAH2, CA7, TCF12, PCSK1, NACA,
LUC7L, FLT3, DUS3L, DOCK10, SLBP, HDAC4, ATP5MC2, SRRT, IRX6, CSDE1, SFRP5, IMP4, GPR158, FERMT1, VMA22, BDP1, VCPKMT, FANCD2, SNTG1, SLC8A3, PLXDC2, ITPRID2, FOXD4, ARG2, ZNF721

Factor: ZHX3 (zinc fingers and homeoboxes 3)
